NAD+ metabolic process
Homo sapiens, Gene Ontology annotations

The chemical reactions and pathways involving nicotinamide adenine dinucleotide (NAD+), a coenzyme that interconverts with its reduced form, NADH, in many redox and catabolic reactions.

Identifier: GO:0019674
Synonyms: NAD (oxidized) metabolic process; NAD (oxidized) metabolism; NAD metabolic process; NAD metabolism; nicotinamide adenine dinucleotide metabolic process; nicotinamide adenine dinucleotide metabolism
Parent terms: is a purine nucleotide metabolic process; is a nicotinamide nucleotide metabolic process
Child terms with annotated genes: glycerol-3-phosphate shuttle (1); NADP+ biosynthetic process (4); NAD+ biosynthetic process (18); NAD+ catabolic process (5); malate-aspartate shuttle (9)
Aspect: biological process
Evidence codes: IBA biological aspect of ancestor; IDA direct assay; IEA electronic annotation; IMP mutant phenotype

Genes annotated directly (8):
- KMO (kynurenine 3-monooxygenase): involved in, IDA PMID:23575632; IEA
- ME1 (malic enzyme 1): involved in, IDA PMID:34547241
- MDH1 (malate dehydrogenase 1): involved in, IDA PMID:34547241
- NADK2 (NAD kinase 2, mitochondrial): involved in, IDA PMID:23212377; IEA; IBA
- MDH1B (malate dehydrogenase 1B): involved in, IBA
- GPD1L (glycerol-3-phosphate dehydrogenase 1 like): involved in, IMP PMID:19745168
- PC (pyruvate carboxylase): involved in, IDA PMID:34547241
- VCP (valosin containing protein): involved in, IMP (has input NADH) PMID:23498975

Genes annotated directly: involved in, IEA (4):
LDHB, SLC25A13, NADK, SLC25A12

Complexes and other annotated entities (1):
- Hydride transfer complex: involved in, IDA PMID:34547241

Further genes annotated to more specific terms (30):
- GOT1 (glutamic-oxaloacetic transaminase 1)
- IDO1 (indoleamine 2,3-dioxygenase 1)
- QPRT (quinolinate phosphoribosyltransferase)
- KYNU (kynureninase)
- SLC22A13 (solute carrier family 22 member 13)
- NUDT12 (nudix hydrolase 12)
- SLC25A18 (solute carrier family 25 member 18)
- SLC25A22 (solute carrier family 25 member 22)
- NUDT17 (nudix hydrolase 17)
- NNMT (nicotinamide N-methyltransferase)
- NMNAT1 (nicotinamide nucleotide adenylyltransferase 1)
- NMRK1 (nicotinamide riboside kinase 1)
- PNP (purine nucleoside phosphorylase)
- NAPRT (nicotinate phosphoribosyltransferase)
- GOT2 (glutamic-oxaloacetic transaminase 2)
- NMRK2 (nicotinamide riboside kinase 2)
- ASPDH (aspartate dehydrogenase domain containing)
- PARP14 (poly(ADP-ribose) polymerase family member 14)
- MDH2 (malate dehydrogenase 2)
- SARM1 (sterile alpha and TIR motif containing 1)
- GPD2 (glycerol-3-phosphate dehydrogenase 2)
- NADSYN1 (NAD synthetase 1)
- NAMPT (nicotinamide phosphoribosyltransferase)
- NMNAT3 (nicotinamide nucleotide adenylyltransferase 3)
- SLC25A11 (solute carrier family 25 member 11)
- AFMID (arylformamidase)
- NMNAT2 (nicotinamide nucleotide adenylyltransferase 2)
- IDO2 (indoleamine 2,3-dioxygenase 2)
- IDH2 (isocitrate dehydrogenase (NADP(+)) 2)
- HAAO (3-hydroxyanthranilate 3,4-dioxygenase)
